skin epidermis development
Mus musculus, Gene Ontology annotations

The process whose specific outcome is the progression of the skin epidermis over time, from its formation to the mature structure.

Identifier: GO:0098773
Parent terms: is a epidermis development; is a epithelium development; part of skin development
Child terms with annotated genes: hair follicle development (99); limb epidermis development (2); establishment of skin barrier (49)
Aspect: biological process
Evidence codes: IEA electronic annotation; IMP mutant phenotype; ISO sequence orthology

Genes annotated directly (9):
- Ap3b1 (adaptor-related protein complex 3, beta 1 subunit): acts upstream of or within, IMP PMID:11058094
- Cfap100 (cilia and flagella associated protein 100): involved in, IMP PMID:40593606
- Dll1 (delta like canonical Notch ligand 1): involved in, IMP PMID:17960184
- Gata6 (GATA binding protein 6): involved in, IEA; ISO
- Gba1 (glucosylceramidase beta 1): involved in, ISO; IEA
- Nfkbiz (nuclear factor of kappa light polypeptide gene enhancer in B cells inhibitor, zeta): involved in, IMP PMID:15491998
- Pikfyve (phosphoinositide kinase, FYVE type zinc finger containing): involved in, IMP PMID:25178411
- Slc39a7 (solute carrier family 39 (zinc transporter), member 7): involved in, IMP PMID:28545780
- Trp63 (transformation related protein 63): acts upstream of or within, IMP PMID:25503409

Further genes annotated to more specific terms (142):
- Rhbdf2 (rhomboid 5 homolog 2)
- Gli2 (GLI-Kruppel family member GLI2)
- Aloxe3 (arachidonate lipoxygenase 3)
- Dkk1 (dickkopf WNT signaling pathway inhibitor 1)
- Krt16 (keratin 16)
- Foxn1 (forkhead box N1)
- Fst (follistatin)
- Myo5a (myosin VA)
- Dsg1a (desmoglein 1 alpha)
- Grhl1 (grainyhead like transcription factor 1)
- Foxe1 (forkhead box E1)
- Casp14 (caspase 14)
- Edaradd (EDAR associated via death domain)
- Klf4 (Kruppel-like transcription factor 4 (gut))
- Hdac2 (histone deacetylase 2)
- Apcdd1 (adenomatosis polyposis coli down-regulated 1)
- Acvr1b (activin A receptor, type 1B)
- Stmn1 (stathmin 1)
- Hdac3 (histone deacetylase 3)
- Sos1 (SOS Ras/Rac guanine nucleotide exchange factor 1)
- Ext1 (exostosin glycosyltransferase 1)
- Kdf1 (keratinocyte differentiation factor 1)
- Lrp4 (low density lipoprotein receptor-related protein 4)
- Sox21 (SRY (sex determining region Y)-box 21)
- Intu (inturned planar cell polarity protein)
- Krt1 (keratin 1)
- Ldb2 (LIM domain binding 2)
- Ctsl (cathepsin L)
- Zdhhc21 (zinc finger, DHHC domain containing 21)
- Fzd6 (frizzled class receptor 6)
- Tmprss13 (transmembrane protease, serine 13)
- Krtap21-1 (keratin associated protein 21-1)
- Tgfb2 (transforming growth factor, beta 2)
- Dsg4 (desmoglein 4)
- Eda (ectodysplasin-A)
- Krt71 (keratin 71)
- Abca12 (ATP-binding cassette, sub-family A member 12)
- Rela (Rela proto-oncogene, NFKB subunit)
- Lhx2 (LIM homeobox protein 2)
- Dsg1b (desmoglein 1 beta)
- Celsr1 (cadherin, EGF LAG seven-pass G-type receptor 1)
- Srf (serum response factor)
- Cldn13 (claudin 13)
- Fa2h (fatty acid 2-hydroxylase)
- Krt17 (keratin 17)
- Grhl3 (grainyhead like transcription factor 3)
- Igfbp5 (insulin-like growth factor binding protein 5)
- Egfr (epidermal growth factor receptor)
- Psen2 (presenilin 2)
- Pdgfa (platelet derived growth factor, alpha)
- Cdh1 (cadherin 1)
- Dmkn (dermokine)
- Cyp26b1 (cytochrome P450, family 26, subfamily b, polypeptide 1)
- Atp7a (ATPase, copper transporting, alpha polypeptide)
- Foxq1 (forkhead box Q1)
- Rbpj (recombination signal binding protein for immunoglobulin kappa J region)
- Tmprss11f (transmembrane protease, serine 11f)
- Pias4 (protein inhibitor of activated STAT 4)
- Lgr4 (leucine-rich repeat-containing G protein-coupled receptor 4)
- Nsdhl (NAD(P) dependent steroid dehydrogenase-like)
- Sfn (stratifin)
- Gsdma3 (gasdermin A3)
- Inhba (inhibin beta-A)
- Alx4 (aristaless-like homeobox 4)
- Pum2 (pumilio RNA-binding family member 2)
- Vangl2 (VANGL planar cell polarity 2)
- Lgr5 (leucine rich repeat containing G protein coupled receptor 5)
- Alox12 (arachidonate 12-lipoxygenase)
- Wnt10a (WNT family member 10A)
- Cldn4 (claudin 4)
- Stard7 (StAR related lipid transfer domain containing 7)
- Il18 (interleukin 18)
- Naglu (alpha-N-acetylglucosaminidase (Sanfilippo disease IIIB))
- Hrnr (hornerin)
- Trpc4ap (transient receptor potential cation channel, subfamily C, member 4 associated protein)
- Gnas (GNAS complex locus)
- Dnase1l2 (deoxyribonuclease 1-like 2)
- Krtap6-2 (keratin associated protein 6-2)
- Elovl1 (ELOVL fatty acid elongase 1)
- Dbi (diazepam binding inhibitor)
- Gak (cyclin G associated kinase)
- Cysrt1 (cysteine rich tail 1)
- Trps1 (transcriptional repressor GATA binding 1)
- Zfp750 (zinc finger protein 750)
- Tnfrsf19 (tumor necrosis factor receptor superfamily, member 19)
- Kprp (keratinocyte expressed, proline-rich)
- Dicer1 (dicer 1, ribonuclease type III)
- Lamc1 (laminin, gamma 1)
- Pnpla1 (patatin-like phospholipase domain containing 1)
- Met (met proto-oncogene, receptor tyrosine kinase)
- Sav1 (salvador family WW domain containing 1)
- Cdh3 (cadherin 3)
- Lama5 (laminin, alpha 5)
- Hdac1 (histone deacetylase 1)
- Nsun2 (NOL1/NOP2/Sun domain family member 2)
- Fgf7 (fibroblast growth factor 7)
- Bcl2 (B cell leukemia/lymphoma 2)
- Snai1 (snail family zinc finger 1)
- Ctnnb1 (catenin beta 1)
- Krt25 (keratin 25)
- Ncor1 (nuclear receptor co-repressor 1)
- Fgf10 (fibroblast growth factor 10)
- Ugcg (UDP-glucose ceramide glucosyltransferase)
- Fgfr2 (fibroblast growth factor receptor 2)
- Krt27 (keratin 27)
- Dlx3 (distal-less homeobox 3)
- Zmpste24 (zinc metallopeptidase, STE24)
- Tfap2c (transcription factor AP-2, gamma)
- Flg2 (filaggrin family member 2)
- Plec (plectin)
- Fzd3 (frizzled class receptor 3)
- Col6a1 (collagen, type VI, alpha 1)
- Sox18 (SRY (sex determining region Y)-box 18)
- Smo (smoothened, frizzled class receptor)
- Flg (filaggrin)
- Ldb1 (LIM domain binding 1)
- Nf1 (neurofibromin 1)
- Shh (sonic hedgehog signaling molecule)
- Fuz (fuzzy planar cell polarity protein)
- Ercc2 (excision repair cross-complementing rodent repair deficiency, complementation group 2)
- Lsr (lipolysis stimulated lipoprotein receptor)
- Sox9 (SRY (sex determining region Y)-box 9)
- Cldn1 (claudin 1)
- Alox12b (arachidonate 12-lipoxygenase, 12R type)
- Runx3 (runt related transcription factor 3)
- Gorab (golgin, RAB6-interacting)
- Dsc1 (desmocollin 1)
- Edar (ectodysplasin-A receptor)
- Tmem79 (transmembrane protein 79)
- Dsg1c (desmoglein 1 gamma)
- Cd109 (CD109 antigen)
- Ncor2 (nuclear receptor co-repressor 2)
- Pla2g10 (phospholipase A2, group X)
- Foxi3 (forkhead box I3)
- Notch1 (notch 1)
- Apc (APC, WNT signaling pathway regulator)
- Sostdc1 (sclerostin domain containing 1)
- Runx1 (runt related transcription factor 1)
- Krt28 (keratin 28)
- Nom1 (nucleolar protein with MIF4G domain 1)
- Hoxc13 (homeobox C13)
- Ngfr (nerve growth factor receptor (TNFR superfamily, member 16))
